# meiotic joint molecule formation

Organism: Candida tropicalis MYA-3404
Source: Gene Ontology annotations
Aspect: biological process
Evidence codes: IEA electronic annotation

The conversion of the paired broken DNA and homologous duplex DNA into a four-stranded branched intermediate, known as a joint molecule, formed during meiotic recombination. These joint molecules contain Holliday junctions on either side of heteroduplex DNA.

Genes annotated directly (1):
- DLH1 (recombinase): acts upstream of or within, IEA

Identifier: GO:0000709
Parent terms: is a meiotic cell cycle process; part of reciprocal meiotic recombination
